microRNA set: positive regulation of striated muscle cell differentiation
Species: Homo sapiens
Database: miEAA, miRPathDB GO Biological process mature

microRNAs (8):
- hsa-miR-124-3p
- hsa-miR-125a-5p
- hsa-miR-128-3p
- hsa-miR-133a-3p
- hsa-miR-184
- hsa-miR-199a-3p
- hsa-miR-200b-3p
- hsa-miR-574-3p
